# regulation of polysaccharide biosynthetic process

Organism: Escherichia coli K-12
Source: Gene Ontology annotations
Aspect: biological process
Evidence codes: IBA biological aspect of ancestor

Any process that modulates the frequency, rate or extent of the chemical reactions and pathways resulting in the formation of polysaccharides.

Genes annotated directly (1):
- rseB (anti-sigma factor stabilizing protein RseB): involved in, IBA

Further genes annotated to more specific terms (1):
dgcC

Identifier: GO:0032885
Parent terms: is a regulation of macromolecule biosynthetic process; is a regulation of polysaccharide metabolic process; is a regulation of carbohydrate biosynthetic process
Regulates: regulates polysaccharide biosynthetic process
Child terms with annotated genes: regulation of glucan biosynthetic process (1)
